Organism: Homo sapiens
Source: Rat Genome Database disease ontology annotations
Evidence codes: EXP inferred from experiment; IAGP association of genotype and phenotype

Genes annotated directly (1):
- PITX2 (paired like homeodomain 2): EXP from CTD; IAGP from ClinVar; IAGP from OMIM; 4 more

Disease: ring dermoid of cornea
A corneal disease characterized by annular limbal dermoids with corneal and conjunctival extension that has material basis in heterozygous mutation in the PITX2 gene on chromosome 4q25.
Identifier: DOID:0111548
Synonyms: bilateral, annular limbal dermoids with corneal and conjunctival extension; RDC; ring dermoid syndrome
Parent terms: is a autosomal dominant disease; is a corneal disease; is a dermoid cyst; is a conjunctival disease
